Pneumocystis carinii Dihydropteroate synthase (PC DHPS)
Therapeutic Target Database, successful target

Gene: PC DHPS
Synonyms: PC DHPS
EC number: EC 2.5.1.15
Function: Catalyzes three sequential steps of tetrahydrofolate biosynthesis.

Drugs by highest clinical status
Approved: Dapsone (modulator)
